Organism: Mus musculus
Source: Gene Ontology annotations
Aspect: molecular function
Evidence codes: IBA biological aspect of ancestor; IEA electronic annotation; ISO sequence orthology; ISS sequence or structural similarity

Genes annotated directly (1):
- Qtman (queuosine-tRNA mannosyltransferase): enables, IEA; ISS; IBA; ISO

GO term: tRNA-queuosine(34) beta-mannosyltransferase activity
Catalysis of the reaction: GDP-alpha-D-mannose + queuosine34 in tRNA(Asp) = GDP + H+ + O-4''-alpha-D-mannosylqueuosine34 in tRNA(Asp).
Identifier: GO:0016438
Parent terms: is a mannosyltransferase activity; is a catalytic activity, acting on a tRNA
